# familial periodic paralysis

Organism: Rattus norvegicus
Source: Rat Genome Database disease ontology annotations
Evidence codes: ISO sequence orthology

A metal metabolism disorder that is characterized by episodes of muscle paralysis in which the affected muscles become flaccid and the deep tendon reflexes disappear. Between the episodes the affected muscles usually work normally, and that are caused by mutations in genes involved in the sodium and calcium channels in nerve cells.

Genes annotated directly (1):
- Kcnj2 (potassium inwardly-rectifying channel, subfamily J, member 2): ISO PMID:12045162

Further genes annotated to more specific terms (6):
Scn4a, Slc25a26, Clcn1, Kcne3, Cacna1s, RT1-CE13

Identifier: DOID:1029
Synonyms: familial periodic paralyses; normokalemic periodic paralyses; normokalemic periodic paralysis
Parent terms: is a muscular disease; is a metal metabolism disorder
Child terms with annotated genes: hyperkalemic periodic paralysis (2); hypokalemic periodic paralysis (6); Normokalemic Periodic Paralysis, Potassium-Sensitive (1)
